nephrotic syndrome type 4
Homo sapiens, Rat Genome Database disease ontology annotations

A familial nephrotic syndrome that has material basis in heterozygous mutation in the WT1 gene on chromosome 11p13.

Identifier: DOID:0080383
Synonyms: NPHS4
Parent terms: is a autosomal dominant disease; is a familial nephrotic syndrome
Evidence codes: IAGP association of genotype and phenotype

Genes annotated directly (1):
- WT1 (WT1 transcription factor): IAGP from ClinVar; IAGP from OMIM; IAGP from ClinVar PMID:10094551; 13 more
